Organism: Danio rerio
Source: FishEnrichr library GO Biological Process GeneRIF Predicted zscore
Set type: genes predicted for the term from their co-expression with genes already linked to it

Genes (35):
abcc5 abrab asic1a avpr1ab camk1gb chrna6 egfra fosl2 gatd3l gcgrb guca1ab.1 hs3st3l hsp70.3 hsp90aa1.2 ip6k2a ldb2a LOC100149700 lurap1 msi2b mul2 ndrg1b npas4a nsfa pcdh15a pde6c
pdha1b prnpa reep6 rho scube1 sim1a six7 slc4a1b tgfb1a twsg1a

Gene list: circadian regulation of gene expression (GO:0032922)
